ZC3H12A
Homo sapiens, Harmonizome dataset Pathway Commons Protein-Protein Interactions

zinc finger CCCH-type containing 12A. ZC3H12A is an MCP1 (CCL2; MIM 158105)-induced protein that acts as a transcriptional activator and causes cell death of cardiomyocytes, possibly via induction of genes associated with apoptosis.[supplied by OMIM, Mar 2008] (NCBI Entrez Gene Database, 80149)

Link: http://www.ncbi.nlm.nih.gov/gene/80149
Set type: interacting protein
Association: protein-protein associations from low-throughput or high-throughput protein-protein interaction data
Measurement: association by data aggregation

Genes (29):
AHSP, AIMP2, ARAF, BAG3, BTRC, CDC37, COQ8A, CYFIP2, EP300, FASTKD5, IKBKB, IKBKG, IQCB1, IQSEC1, IRAK1, IRAK2, KPNA2, SESTD1, SHBG, SMAD3, SNRNP200, STT3A, TANK, TARDBP, TRAF6,
UBC, USP10, YTHDF1, ZC3H12C
